Set: arthritis, psoriatic; psoriasis; psoriatic arthropathy
Species: Homo sapiens
Database: Harmonizome dataset GAD Gene-Disease Associations
Description: disease cluster belonging to disease group immune (Genetic Association Database)
Set type: disease
Association: gene-disease associations curated from genetic association studies
Measurement: genetic association by data aggregation from genome-wide association and other genetic association studies

Genes (11):
- IL1A (interleukin 1 alpha)
- PSMA6 (proteasome 20S subunit alpha 6)
- IL1B (interleukin 1 beta)
- TNF (tumor necrosis factor)
- HLA-C (major histocompatibility complex, class I, C)
- RNF114 (ring finger protein 114)
- FBXL19 (F-box and leucine rich repeat protein 19)
- NOS2 (nitric oxide synthase 2)
- IL1R1 (interleukin 1 receptor type 1)
- NFKBIA (NFKB inhibitor alpha)
- NOD2 (nucleotide binding oligomerization domain containing 2)
